exonuclease activity
Homo sapiens, Harmonizome dataset GO Molecular Function Annotations 2023

Catalysis of the hydrolysis of ester linkages within nucleic acids by removing nucleotide residues from the 3' or 5' end. (Gene Ontology, GO_0004527)

Link: http://amigo.geneontology.org/amigo/term/GO:0004527
Set type: molecular function
Association: gene-molecular function associations from curated gene annotations
Measurement: association by literature curation

Genes (47):
- AEN (apoptosis enhancing nuclease)
- APEX1 (apurinic/apyrimidinic endodeoxyribonuclease 1)
- APLF (aprataxin and PNKP like factor)
- CNOT6 (CCR4-NOT transcription complex subunit 6)
- CNOT7 (CCR4-NOT transcription complex subunit 7)
- DCLRE1B (DNA cross-link repair 1B)
- DCLRE1C (DNA cross-link repair 1C)
- DCPS (decapping enzyme, scavenger)
- DXO (decapping exoribonuclease)
- ENPP1 (ectonucleotide pyrophosphatase/phosphodiesterase 1)
- ENPP2 (ectonucleotide pyrophosphatase/phosphodiesterase 2)
- ENPP3 (ectonucleotide pyrophosphatase/phosphodiesterase 3)
- ERCC4 (ERCC excision repair 4, endonuclease catalytic subunit)
- ERI1 (exoribonuclease 1)
- EXD1 (exonuclease 3'-5' domain containing 1)
- EXD2 (exonuclease 3'-5' domain containing 2)
- EXO1 (exonuclease 1)
- EXOG (exo/endonuclease G)
- EXOSC1 (exosome component 1)
- EXOSC10 (exosome component 10)
- EXOSC2 (exosome component 2)
- EXOSC3 (exosome component 3)
- EXOSC4 (exosome component 4)
- EXOSC5 (exosome component 5)
- EXOSC6 (exosome component 6)
- EXOSC7 (exosome component 7)
- EXOSC8 (exosome component 8)
- EXOSC9 (exosome component 9)
- FEN1 (flap structure-specific endonuclease 1)
- FSCN1 (fascin actin-bundling protein 1)
- ISG20 (interferon stimulated exonuclease gene 20)
- ISG20L2 (interferon stimulated exonuclease gene 20 like 2)
- MRE11 (MRE11 double strand break repair nuclease)
- PDE12 (phosphodiesterase 12)
- POLG (DNA polymerase gamma, catalytic subunit)
- RAD50 (RAD50 double strand break repair protein)
- RAD9A (RAD9 checkpoint clamp component A)
- REXO1 (RNA exonuclease 1 homolog)
- REXO1L1P (REXO1 like 1, pseudogene)
- REXO2 (RNA exonuclease 2)
- REXO4 (RNA exonuclease 4)
- REXO5 (RNA exonuclease 5)
- TREX1 (three prime repair exonuclease 1)
- TRIR (telomerase RNA component interacting RNase)
- WRN (WRN RecQ like helicase)
- XRN2 (5'-3' exoribonuclease 2)
- ZC3H12A (zinc finger CCCH-type containing 12A)
